Organism: Bos taurus
Source: Gene Ontology annotations
Aspect: biological process
Evidence codes: IEA electronic annotation

Genes annotated directly (2):
- GIP (gastric inhibitory polypeptide): involved in, IEA
- GIPR (gastric inhibitory polypeptide receptor): involved in, IEA

GO term: gastric inhibitory peptide signaling pathway
A G protein-coupled receptor signaling pathway initiated by gastric inhibitory peptide (GIP) binding to its receptor on the surface of a target cell, and ending with the regulation of a downstream cellular process, e.g. transcription.
Identifier: GO:0038192
Synonyms: gastric inhibitory polypeptide receptor signaling pathway; GIP signaling; glucose-dependent insulinotropic polypeptide signaling
Parent terms: is a G protein-coupled receptor signaling pathway
